Organism: Mus musculus
Source: CellMarker 2.0
Tissue: Tendon
Condition: normal

Marker genes (9):
- Bgn (biglycan): experiment (PMID 33448926)
- Tcf4 (transcription factor 4): experiment (PMID 33448926)
- Scx (scleraxis scleraxis bHLH transcription factor): experiment (PMID 33448926)
- Cdh11 (cadherin 11): experiment (PMID 33448926)
- Col1a2 (collagen, type I, alpha 2): experiment (PMID 33448926)
- Col1a1 (collagen, type I, alpha 1): experiment (PMID 33448926)
- Col5a1 (collagen, type V, alpha 1): experiment (PMID 33448926)
- Eln (elastin): experiment (PMID 33448926)
- Fbn1 (fibrillin 1): experiment (PMID 33448926)

Cell type: Attachment cell, Tendon
Cell Ontology: CL:0000386
Papers: Bi-fated tendon-to-bone attachment cells are regulated by shared enhancers and KLF transcription factors. eLife 2021 (PMID 33448926)
